chloride:proton antiporter activity
Xenopus laevis, Gene Ontology annotations

Enables the transfer of a solute or solutes from one side of a membrane to the other according to the reaction: chloride(out) + proton(in) = chloride(in) + proton(out).

Identifier: GO:0062158
Parent terms: is a solute:inorganic anion antiporter activity; is a proton transmembrane transporter activity; is a chloride transmembrane transporter activity
Aspect: molecular function
Evidence codes: IEA electronic annotation

Genes annotated directly (3):
- clcn3.L (chloride channel, voltage-sensitive 3 L homeolog): enables, IEA
- clcn3.S (chloride channel, voltage-sensitive 3 S homeolog): enables, IEA
- clcn7.L (chloride channel, voltage-sensitive 7 L homeolog): enables, IEA
